# chemical compound accumulation: decreased (sterol)

Organism: Nakaseomyces glabratus CBS 138
Source: Candida Genome Database phenotype annotations

Genes whose perturbation gives this phenotype (1):
- AUS1 (ATP-binding cassette sterol transporter AUS1): repressible, haploid, classical genetics PMID:17913716

Parent terms: is a chemical compound accumulation: decreased
